AD candidates
Homo sapiens, Enrichr library Enrichr Users Contributed Lists 2020

Set type: gene lists contributed by users
Resource: https://maayanlab.cloud/Enrichr

Genes (21):
- AP2A2 (adaptor related protein complex 2 subunit alpha 2)
- CD2AP (CD2 associated protein)
- MS4A4A (membrane spanning 4-domains A4A)
- BIN1 (bridging integrator 1)
- EP300 (EP300 lysine acetyltransferase)
- EPHA1 (EPH receptor A1)
- ABCA7 (ATP binding cassette subfamily A member 7)
- APP (amyloid beta precursor protein)
- MS4A6A (membrane spanning 4-domains A6A)
- MS4A6E (membrane spanning 4-domains A6E)
- PBK (PDZ binding kinase)
- PICALM (phosphatidylinositol binding clathrin assembly protein)
- NME8 (NME/NM23 family member 8)
- PLCG2 (phospholipase C gamma 2)
- PSMC6 (proteasome 26S subunit, ATPase 6)
- SORL1 (sortilin related receptor 1)
- CLU (clusterin)
- MS4A2 (membrane spanning 4-domains A2)
- MCM7 (minichromosome maintenance complex component 7)
- THADA (THADA armadillo repeat containing)
- MS4A4E (membrane spanning 4-domains A4E)
